# HTLV-1 associated myelopathy/tropical spastic paraparesis

Organism: Homo sapiens
Source: Enrichr library Rare Diseases GeneRIF ARCHS4 Predictions
Set type: genes associated with a disease
Resource: https://www.ncbi.nlm.nih.gov/gene/about-generif

Genes (200):
ADA2, ADAM8, ADCY7, ADGRE2, ADGRE5, ADORA2A, AKNA, AMPD3, AOAH, AP5B1, APOBR, ARAP1, ARHGAP25, ARHGAP27, ARHGAP30, ARHGAP45, ARHGEF1, ARID5A, ARPC1B, ARRB2, BATF, BCL3, C5AR1, CCL3, CCR1,
CCR5, CD274, CD4, CD40, CD48, CD53, CD68, CDC42SE1, CEBPB, CORO1A, COTL1, CSF2RB, CSK, CTSS, CTSZ, CYBA, CYTH1, CYTH4, DHX58, DOCK2, DUSP2, DUSP5, EFHD2, EHD1, ELF4,
ELL, EMILIN2, FCGRT, FGR, FMNL1, GBP2, GMIP, GNAI2, GPR132, GPR84, GPSM3, GRAMD1A, GRN, HCK, HCLS1, HELZ2, HLA-A, HLA-B, HLA-C, HLA-E, ICAM1, IL10RA, IL1RN, IL4R, IRF1,
IRF5, IRF7, IRF9, ISG20, ITGAX, JAK3, LAPTM5, LCP1, LCP2, LGALS9, LILRA6, LILRB1, LILRB2, LILRB3, LILRB4, LITAF, LRRC25, LSP1, LYN, MAN2B1, MAPKAPK2, MGAT1, MOB3A, MOB3C, MSC,
MX2, MYD88, MYO1F, MYO1G, MYO9B, NCF1, NCF1B, NCF1C, NCF2, NFAM1, NFKB1, NFKB2, NFKBIE, NINJ1, NLRC5, NOD2, OAS1, OAS2, OASL, OGFR, OSCAR, PARP10, PARP12, PFKFB3, PIK3AP1,
PIK3CD, PIK3R5, PILRA, PIM3, PLAUR, PLCB2, PLEKHO1, PLEKHO2, PPM1M, PPP1R18, PRKCD, PSTPIP1, PTAFR, PTPN1, PTPN6, RAC2, RAPGEF1, RASAL3, RASSF5, RELB, RHOG, RIN3, RNF19B, RPS6KA1, RUNX3,
SAMSN1, SBNO2, SECTM1, SELPLG, SH3BP1, SHKBP1, SIGLEC1, SIGLEC9, SIPA1, SIRPA, SLAMF1, SLAMF7, SLC15A3, SLC2A6, SLC43A2, SMAP2, SOCS1, SPI1, SQOR, STAT5A, STAT6, STK40, STX11, STXBP2, TAP1,
TCIRG1, TGFB1, THEMIS2, TICAM1, TLR2, TLR8, TMEM127, TNF, TNFAIP2, TNFAIP8, TNFRSF14, TNFRSF1B, TNIP1, TRAF1, TRIM25, TYMP, TYROBP, UNC93B1, VASP, VAV1, VSIR, WAS, WIPF1, ZC3H12A, ZNFX1
